Organism: Mus musculus
Source: miEAA, GO Annotations indirect mature

microRNAs (15):
- mmu-miR-489-3p
- mmu-miR-7b-5p
- mmu-miR-1195
- mmu-miR-5135
- mmu-miR-15a-5p
- mmu-miR-878-3p
- mmu-miR-26a-5p
- mmu-miR-3089-5p
- mmu-miR-181a-5p
- mmu-miR-425-5p
- mmu-miR-124-3p
- mmu-miR-804
- mmu-miR-34b-5p
- mmu-miR-9-5p
- mmu-miR-1949

microRNA set: glutamine transport (GO:0006868)
